Organism: Homo sapiens
Source: Harmonizome dataset HMDB Metabolites of Enzymes
Set type: metabolite
Association: protein-metabolite associations by manual literature curation
Measurement: association by literature curation

Genes (34):
- APOA1 (apolipoprotein A1)
- APOA4 (apolipoprotein A4)
- APOA5 (apolipoprotein A5)
- APOB (apolipoprotein B)
- APOC3 (apolipoprotein C3)
- APOE (apolipoprotein E)
- CD36 (CD36 molecule (CD36 blood group))
- CEL (carboxyl ester lipase)
- CES1 (carboxylesterase 1)
- CETP (cholesteryl ester transfer protein)
- CPT1A (carnitine palmitoyltransferase 1A)
- CPT1B (carnitine palmitoyltransferase 1B)
- CPT2 (carnitine palmitoyltransferase 2)
- DGAT1 (diacylglycerol O-acyltransferase 1)
- DGAT2 (diacylglycerol O-acyltransferase 2)
- LIPA (lipase A, lysosomal acid type)
- LIPC (lipase C, hepatic type)
- LIPE (lipase E, hormone sensitive type)
- LIPF (lipase F, gastric type)
- LIPG (lipase G, endothelial type)
- LPL (lipoprotein lipase)
- MGLL (monoglyceride lipase)
- MOGAT1 (monoacylglycerol O-acyltransferase 1)
- MOGAT2 (monoacylglycerol O-acyltransferase 2)
- MOGAT3 (monoacylglycerol O-acyltransferase 3)
- MTTP (microsomal triglyceride transfer protein)
- P4HB (prolyl 4-hydroxylase subunit beta)
- PLB1 (phospholipase B1)
- PNLIP (pancreatic lipase)
- PNLIPRP1 (pancreatic lipase related protein 1)
- PNLIPRP2 (pancreatic lipase related protein 2 (gene/pseudogene))
- PNPLA3 (patatin like domain 3, 1-acylglycerol-3-phosphate O-acyltransferase)
- PNPLA4 (patatin like domain 4, phospholipase and triacylglycerol lipase)
- SLC27A1 (solute carrier family 27 member 1)

Gene list: TG(18:1(9Z)/22:5(4Z,7Z,10Z,13Z,16Z)/22:5(4Z,7Z,10Z,13Z,16Z))
Link: http://www.hmdb.ca/metabolites/HMDB50153
